FICD
Homo sapiens, miEAA, NPInter mature

microRNAs (3):
- hsa-miR-3529-5p
- hsa-miR-379-3p
- hsa-miR-874-3p
